ZNF471 (zinc finger protein 471)
Homo sapiens, ChEA3 tissue library, ovary

Content: genes co-expressed with the factor in samples of this tissue

Co-expressed genes (300):
IGFL4 ADAMTSL3 TMEM212 ALG11 MORC4 PVALB NEGR1 CAPS2 ZNF713 TMEM45A WDPCP KLRD1 CYSLTR1 MTND1P16 FAM221A SLC46A2 POU5F1B TPM4P1 AC009022.1 FAM241A ANGPT4 TDRD6 FAM228B SULT1B1 ODF2L
CCDC125 ZC3H11D TBC1D8B GUSBP3 RPAP2 BLOC1S6 FRK HOOK3 SPDYE18 PGM5P2 MTRFR ZNF765 INTU RHD AGO3 HNRNPA1P54 MIPOL1 NOPCHAP1 TOGARAM2 TRMT9B CTC-539A10.7 FTO RP11-54F2.1 TCTN1 PRDM5
ZCCHC8 FSIP2 AIMP1P1 NANOG SPINK9 LDHAL6CP ASTN2 SLC51A KPNA5 FDPSP2 ZNF26 SMIM35 REXO1L1P NEDD4 ABCC9 SHLD2P3 PCDHGB8P CFAP144P1 CYP4V2 C4orf36 ADAM32 CLN5 PRKY SOCS5P5 ORC4
RP11-624J6.2 RSU1P3 ZSCAN30 HLA-DQA1 MDM4 SLC35E3 RPL5P16 ZPR1 ACTRT2 IQCC HMGB3P26 CDKL5 C1QBPP1 APOL4 RP11-383F6.1 CTC-534B23.1 MTCO1P1 PUDPP3 RP11-118D22.3 HNRNPA3P3 TSEN15P2 RPS3AP34 RP11-553L6.3 CCDC122 TNFRSF17
MARK2P17 BCL6B MTCO1P14 SYDE2 GS1-383H3.6 CHCHD3P2 PRG2 AK4P6 KIAA2012 AP003385.2 TRBV12-2 RP4-673D20.6 RPL9P30 KIAA1328 RP11-568G20.2 RP11-707M1.7 ASB3 HMGB3P6 ARPC3P1 CA5A ZNF506 ZNF445 BRDT PCDHA4 YPEL1
TVP23CP1 AMER2 RP11-286N22.8 RP11-153M7.3 SIX3 GU182343.1 CIMIP5 CFAP54 SETP10 MPV17L ZNF519 SSTR2 RPS15AP18 CYP3A5 NDUFB4P9 PEAK1 ZNF8 AIRE OR7D2 NPM1P39 OR2A14 AP4S1 HNRNPA1P61 TRIM22 MTND5P18
SCYL3 DDHD1 MTND1P20 TIGD1 TUBB8 RP11-461G12.2 OR5BJ1P MTND5P17 AC008072.1 SEPTIN7P3 PGBD4 ZNF101 ZNF490 UBE2CP3 KYNU STK33 METTL2B ZBTB8A CFAP69 TRIM72 ZNF37BP NUPR1 GABPB2 ZKSCAN3 SMG9
CALCRL ZNF397 CACNA1A ATXN3 CYB5R4 ZNF844 SOD2 ATP9B SHOX RP11-263K4.1 SLC7A14 SFT2D2 SAG RASEF TTC3P1 AC016712.1 SV2C CYTIP TMEM213 AC133551.1 OR56A1 GK5 ICA1L SCD5 B4GALNT2
RP11-557J10.3 STARD9 ZNF154 CTC-209L16.1 DPPA4 ZC3H8 ZNF66 FLT3LG RP11-44F14.1 GDPGP1 POC1B AC073052.1 MAB21L3 MRPS17P1 GTF2IRD2B RPL23AP91 HTN1 HMGN2P46 OPHN1 ZNF280D GPM6A TCEAL6 TP53TG3F CTSE LRRC69
RP11-382D8.5 ZNF402P RP11-172F4.2 RP11-124L9.2 RP11-218E15.1 NTRK3 ZNF670-ZNF695 STAT2 ZBTB37 HELB FGF13 AC009541.1 NME7 CH17-60O17.11 IGHVII-44-2D AC074019.2 TMEM105 OPA3 RP11-791G16.4 RP11-526A4.1 RP4-592A1.2 KCNA7 RP11-44M6.3 RP11-226E21.4 SNRPEP9
AC004813.1 RP11-407P15.1 ZNF674 ARID4B TMEM192 CDC42P5 SLC38A6 SCIMP AKR1C5P RTL1 PCNX2 AFG1L PLEKHA3 ADAM6 RP5-1063M23.3 ZBTB25 RP11-307A17.2 PNLIPRP1 POLR1HASP KLKP1 TAS2R30 ZNF585B ZNF789 ST8SIA1 NCALD
GNRHR2 ZNF554 RP11-1H8.6 IGKV1D-22 CDK12 BTBD7P1 DNAJA1P5 ANKRD26P4 RP11-374I15.1 PALMD ADAMTS4 RP1L1 AC000367.1 C3orf62 NDUFV3 KCNJ14 CFLAR RP11-1264N5.1 PCDHB7 SUOX KRT18P12 HMHB1 LRTOMT TMEM182 ZNF268
